Disease: non-syndromic X-linked intellectual disability 100
Species: Rattus norvegicus
Database: Alliance of Genome Resources disease annotations
Description: A non-syndromic X-linked intellectual disability characterized by mild to moderate intellectual disability that has material basis in hemizygous mutation in the KIF4A gene on chromosome Xq13.1.
Identifier: DOID:0112040
Synonyms: INTELLECTUAL DISABILITY, X-LINKED 100; MRX100; XLID100; X-linked intellectual developmental disorder 100; X-linked mental retardation 100
Parent terms: is a non-syndromic X-linked intellectual disability; is a X-linked recessive disease
Evidence codes: IEA electronic annotation

Associated genes (1):
- Kif4a (kinesin family member 4A): implicated via orthology, IEA based on KIF4A (Hsa)
